Organism: Homo sapiens
Source: miEAA, NPInter mature

microRNAs (5):
- hsa-miR-520f-3p
- hsa-miR-1251-5p
- hsa-miR-152-3p
- hsa-miR-199b-5p
- hsa-miR-199a-5p

microRNA set: LINC00035
